Pancreatic Intraepithelial Neoplasia-3
Homo sapiens, DisGeNET, all sources

UMLS: C2987145
Class: Neoplastic Process

Score below 0.1, mostly text-mined (19):
SMAD4, TP53, CCND1, CDKN2A, MIR21, ALPI, ALPP, CD47, CDKN1A, IAPP, MYC, PTGS2, CADM1, SLC12A9, MAGT1, MIR216A, MIR196B, MIR708, H3P10
